Phenotype: enlarged otoliths
Species: Mus musculus
Database: Mouse Genome Informatics, Mammalian Phenotype annotations of single-gene genotypes
Description: increased average size of the crystalline calciferous particles adhering to the otolithic membrane
Identifier: MP:0003143
Synonyms: enlarged ear crystals; enlarged otoconial crystals; enlarged statoconia; enlarged statoliths; giant otoconia; increased otolith size
Parent terms: is a abnormal otolith morphology

Genes whose perturbation gives this phenotype (9):
- Atg4b (autophagy related 4B, cysteine peptidase): Atg4b<Gt(A029E06)Wrst>/Atg4b<Gt(A029E06)Wrst> PMID:20577052
- Atg5 (autophagy related 5): Atg5<tm1Nmz>/Atg5<tm1Nmz> PMID:20577052
- Kit (Kit proto-oncogene receptor tyrosine kinase): Kit<W-v>/Kit<W-v> PMID:5473311
- Oc90 (otoconin 90): Oc90<tm1Ywl>/Oc90<tm1Ywl> PMID:17300776
- Pcdh15 (protocadherin 15): Pcdh15<av-Tg2742Rpw>/Pcdh15<av-Tg2742Rpw> PMID:10430593
- S1pr2 (sphingosine-1-phosphate receptor 2): S1pr2<tm1Rlp>/S1pr2<tm1Rlp> PMID:17284444
- Slc26a4 (solute carrier family 26, member 4): Slc26a4<tm1Egr>/Slc26a4<tm1Egr> PMID:11152663; Slc26a4<tm1Egr>/Slc26a4<tm1Egr> PMID:15320950; Slc26a4<tm1.1Dontu>/Slc26a4<tm1.1Dontu> PMID:21811566; 1 more
- Tecta (tectorin alpha): Tecta<tm1Gpr>/Tecta<tm1Gpr> PMID:11087000
- Zeb1 (zinc finger E-box binding homeobox 1): Zeb1<Tw>/Zeb1<+> PMID:21980308; Zeb1<tm1.1Ajg>/Zeb1<tm2.1Ajg> PMID:21980308
